Organism: Mus musculus
Source: Mouse Genome Informatics, Mammalian Phenotype annotations of single-gene genotypes

Genes whose perturbation gives this phenotype (10):
- Mbd4 (methyl-CpG binding domain protein 4): Mbd4/Ift122<tm1Abc>/Mbd4/Ift122<tm1Abc> PMID:19000668
- Ift122 (intraflagellar transport 122): Mbd4/Ift122<tm1Abc>/Mbd4/Ift122<tm1Abc> PMID:19000668
- Gli2 (GLI-Kruppel family member GLI2): Gli2<tm2.1Alj>/Gli2<tm2.1Alj> PMID:11748151; Gli2<tm1Alj>/Gli2<tm2.1Alj> PMID:11748151; Gli2<tm5(GLI3)Alj>/Gli2<tm5(GLI3)Alj> PMID:14723851
- Hhat (hedgehog acyltransferase): Hhat<tm1Ptch>/Hhat<tm1Ptch> PMID:15075292; Hhat<tm2Ptch>/Hhat<tm2Ptch> PMID:15075292
- Intu (inturned planar cell polarity protein): Intu<tm1.2Aliu>/Intu<tm1.2Aliu> PMID:20067783
- Rnf220 (ring finger protein 220): Rnf220<em1Chek>/Rnf220<em1Chek> PMID:30177510
- Shh (sonic hedgehog signaling molecule): Shh<tm1Ptch>/Shh<tm1Ptch> PMID:15075292
- Zc4h2 (zinc finger, C4H2 domain containing): Zc4h2<em1.1Yqd>/Zc4h2<em1.1Yqd> PMID:31336385
- Fuz (fuzzy planar cell polarity protein): Fuz<Gt(AN0439)Wtsi>/Fuz<Gt(AN0439)Wtsi> PMID:19877275
- Pax6 (paired box 6): Pax6<tm1Pgr>/Pax6<tm1Pgr> PMID:16525473

Phenotype: abnormal ventral interneuron 3 morphology
any structural anomaly of the ventral interneurons that are glutamatergic, predominantly project contralaterally and caudally, form connections with V1, V2 and lamina VIII interneurons, and are characterized by expression of Nkx2-2, Nkx601, Ngn3, and Sim1
Identifier: MP:0021105
Synonyms: abnormal V3 morphology
Parent terms: is a abnormal ventral interneuron morphology
